Organism: Homo sapiens
Source: Harmonizome dataset HPO Gene-Disease Associations
Set type: phenotype
Association: gene-phenotype associations by mapping disease genes to disease phenotypes
Measurement: association by data aggregation

Genes (20):
- B3GLCT (beta 3-glucosyltransferase)
- CHD7 (chromodomain helicase DNA binding protein 7)
- FGFR2 (fibroblast growth factor receptor 2)
- IRF6 (interferon regulatory factor 6)
- NDN (necdin, MAGE family member)
- NIPBL (NIPBL cohesin loading factor)
- ORC1 (origin recognition complex subunit 1)
- ORC4 (origin recognition complex subunit 4)
- POC1A (POC1 centriolar protein A)
- POR (cytochrome p450 oxidoreductase)
- PORCN (porcupine O-acyltransferase)
- RAB3GAP2 (RAB3 GTPase activating non-catalytic protein subunit 2)
- RIPK4 (receptor interacting serine/threonine kinase 4)
- ROR2 (ROR family WNT receptor 2)
- SEMA3E (semaphorin 3E)
- SETBP1 (SET binding protein 1)
- SNRPN (small nuclear ribonucleoprotein polypeptide N)
- TP63 (tumor protein p63)
- UBE3B (ubiquitin protein ligase E3B)
- WNT5A (Wnt family member 5A)

Gene set: hypoplastic female external genitalia
Underdevelopment of part or all of the female external reproductive organs (which include the mons pubis, labia majora, labia minora, Bartholin glands, and clitoris). (Human Phenotype Ontology, HP_0012815)
Link: http://compbio.charite.de/hpoweb/showterm?id=HP:0012815
